Gene set: TAOK2 human kinase ARCHS4 coexpression
Species: Homo sapiens
Database: Enrichr library ARCHS4 Kinases Coexp
Set type: genes whose expression correlates most with the named gene across public RNA-seq samples
Resource: http://amp.pharm.mssm.edu/archs4

Genes (299):
UBTF FASTK ATP13A1 PI4KA SLC2A4RG CDC37 PKN1 RPS6KA4 GLYR1 HNRNPUL1 ATN1 REXO1 SF3A2 APH1A RAB11FIP3 MBD3 AP2A1 ZC3H7B CSNK1D PKD1 MAFK REPIN1 KMT2B TFE3 CMTR1
CAPN15 TMEM259 RPTOR NACC2 ATAD3A DCAF15 SDF4 SLC38A10 CLUH ARHGEF2 LDB1 UPF1 BAG6 PRKCSH SH3BP5L GAA INO80E DAB2IP DGKZ GANAB DCTN1 HCFC1 TLE5 NOMO1 SCRIB
ACIN1 KHSRP KIFC2 DNM2 USF2 U2AF2 KDM5C ZNF768 NEURL4 MPRIP SMG5 PIEZO1 CLCN7 EXOC7 EDC4 MINK1 AP3D1 POLG MAP2K2 LMNB2 CABIN1 ZNF865 CCAR2 GTF3C1 NUMA1
MAZ PBX2 AP1B1 TBC1D9B SIN3B TMEM94 ZNF598 SND1 DHX38 RUSF1 NELFB NACC1 OGFR SH2B1 GIT1 PTBP1 TNPO2 GAK YKT6 CDC42BPB MYBBP1A DAZAP1 PLXND1 SRRT MGAT4B
BCL9L CENPB ZNF316 EIF4G1 GNB2 DVL3 PKD1P1 PSMD3 NOMO2 DAPK3 ACAP3 POLRMT RAVER1 CDK16 PIP5K1C RAB5C KIF1C RHOT2 ZSWIM8 ANAPC2 SH3GLB2 RAI1 EEF2 ISY1-RAB43 EIF3B
TMEM184B HTT SRRM2 LASP1 ATXN2L BTBD2 AKT1 AGAP3 USP5 UBE2M TBC1D10B INPPL1 FBRSL1 DUS1L SREBF1 ARHGDIA MTSS2 HNRNPL CHD3 GBF1 SKI PPP6R1 TSC2 SGSM2 RNF40
UBA1 ZNF777 DVL1 AGPAT3 P4HB MOGS HUWE1 TLN1 MYH9 USP19 CIC SZRD1 RABL6 KLF16 PLCG1 ZNF646 ADD1 PRPF19 POM121 XAB2 SLC4A2 HNRNPUL2-BSCL2 PPP1R9B SETD1A INF2
SCYL1 PRKACA ARFGAP1 EML3 PTPA LMF2 CLSTN1 MAN2C1 FBXL19 MCM3AP SLC39A7 FLNA SF1 HDLBP MED15 KLC2 FAM168B LRFN4 TMEM250 RAD23B SRCAP MAPKAPK2 HYOU1 VARS1 ABL1
FLII PLEKHM2 SREBF2 WIZ PCNX3 FBRS ARHGAP35 AKAP8L SUPT5H CSNK1G2 PITPNM1 SBNO2 FBXW5 STK11 SYMPK NUCB1 PPP6R2 PRPF8 MTA2 STRN4 PFKL AKT1S1 PRRC2A SEC61A1 KMT2D
PPP1R12C FZR1 CNOT12 PRR12 MAPK8IP3 MYO1C ARHGEF11 ULK1 PES1 ATP1A1 ZNF512B RRBP1 NDST1 IRF2BP1 SPTAN1 CPSF1 ACTN4 NFE2L1 ZDHHC8 CARM1 TNRC18 CLPTM1 BLTP2 ANKRD52 MTA1
RP11-958N24.1 LZTS2 GNB1 PLXNB2 CAPNS1 NDOR1 CEP170B WDTC1 TRAF7 TPCN1 SNRNP70 CAMTA2 NCOR2 CHERP PRRC2B SBF1 GSK3A ERF MAP7D1 GRINA CLASRP SENP3 TMEM63B MXD4 MEGF8
DLST LENG8 PNPLA6 BCAR1 SUPT6H GCN1 SEPTIN9 HIRA ATXN7L3 DNAJC5 IRAK1 PLXNA1 SEC16A INTS1 SELENON ADAM15 TRIM28 RAB35 RP11-1212A22.1 PTPN23 SMARCD2 NOP9 ZMIZ2 CNOT3
